# RNA polymerase II general transcription initiation factor activity

Organism: Candidozyma auris
Source: Gene Ontology annotations
Aspect: molecular function
Evidence codes: IEA electronic annotation

A general transcription initiation factor activity that contributes to transcription start site selection and transcription initiation of genes transcribed by RNA polymerase II. The general transcription factors for RNA polymerase II include TFIIB, TFIID, TFIIE, TFIIF, TFIIH and TATA-binding protein (TBP). In most species, RNA polymerase II transcribes all messenger RNAs (mRNAs), most untranslated regulatory RNAs, the majority of the snoRNAs, four of the five snRNAs (U1, U2, U4, and U5), and other small noncoding RNAs. For some small RNAs there is variability between species as to whether it is transcribed by RNA polymerase II or RNA polymerase III. However there are also rare exceptions, such as Trypanosoma brucei, where RNA polymerase I transcribes certain mRNAs in addition to its normal role in rRNA transcription.

Genes annotated directly: enables, IEA (11):
- B9J08_003545
- B9J08_001354
- B9J08_002580
- B9J08_004340
- B9J08_000137
- B9J08_005113
- B9J08_001400
- B9J08_003013
- B9J08_004025
- B9J08_003862
- B9J08_001378

Identifier: GO:0016251
Synonyms: basal RNA polymerase II transcription factor activity; general RNA polymerase II transcription factor activity; GTF2 activity
Parent terms: is a general transcription initiation factor activity
